# NPAS3

Organism: Homo sapiens
Source: miEAA, miRTarBase mature

microRNAs (11):
hsa-miR-3679-3p hsa-miR-361-3p hsa-miR-4446-5p hsa-miR-8066 hsa-miR-153-5p hsa-miR-143-5p hsa-miR-589-3p hsa-miR-2681-5p hsa-miR-17-5p hsa-miR-548as-3p hsa-miR-3944-5p
